# regulation of thyroid-stimulating hormone secretion

Organism: Rattus norvegicus
Source: Gene Ontology annotations
Aspect: biological process
Evidence codes: ISO sequence orthology; ISS sequence or structural similarity

Any process that modulates the frequency, rate or extent of thyroid-stimulating hormone secretion.

Genes annotated directly (1):
- Pax8 (paired box 8): involved in, ISS; ISO

Further genes annotated to more specific terms (1):
- Sirt1 (sirtuin 1)

Identifier: GO:2000612
Synonyms: regulation of thyroid stimulating hormone secretion; regulation of TSH secretion
Parent terms: is a regulation of peptide hormone secretion
Regulates: regulates thyroid-stimulating hormone secretion
Child terms with annotated genes: positive regulation of thyroid-stimulating hormone secretion (1)
